Gene list: TG(20:3(5Z,8Z,11Z)/20:4(8Z,11Z,14Z,17Z)/20:3(5Z,8Z,11Z))
Species: Homo sapiens
Database: Harmonizome dataset HMDB Metabolites of Enzymes
Link: http://www.hmdb.ca/metabolites/HMDB51319
Set type: metabolite
Association: protein-metabolite associations by manual literature curation
Measurement: association by literature curation

Genes (34):
LIPC, CPT2, CETP, CES1, P4HB, APOA1, APOC3, MOGAT1, CPT1B, PNLIPRP1, LIPF, LIPA, APOE, PNPLA4, MOGAT2, DGAT2, CPT1A, PNLIP, LPL, MOGAT3, MGLL, DGAT1, PLB1, PNLIPRP2, PNPLA3,
CEL, APOB, APOA4, LIPE, SLC27A1, APOA5, MTTP, LIPG, CD36
